Gene list: phagocyte
Species: Homo sapiens
Database: Harmonizome dataset TISSUES Experimental Tissue Protein Expression Evidence Scores
Description: A cell, as a white blood cell, that engulfs and consumes foreign material, as microorganisms, and debris. (BRENDA Tissue and Enzyme Source Ontology, BTO_0001044)
Set type: tissue
Association: protein-tissue associations by integrating evidence from experimental studies
Measurement: association by data aggregation

Genes (189):
DDI1, NRIP1, AHNAK, MYH9, MACF1, DYNC1H1, NUMA1, CLTC, TMSB4XP8, TMSB4X, FGL2, PGAM4, IER2, SRP14, NHERF4, JUNB, JUND, EEF2, RPL36A, ARHGDIB, TALDO1, TMA7, LAPTM5, RPL41, RPS15A,
CD14, NUP210L, RPLP1, RPLP2, CD74, PFDN5, KIF23, RPS3A, S100A4, EIF1, LGALS1, S100A8, S100A9, RPL39, RPL34, TGFBI, SH3BGRL3, HLA-DPB1, PGAM1, RPL27A, MYD88, TSC22D3, RPL30, RPL32, CAP1,
RPS13, RPL10A, RPS6, RPS7, USP48, SLC25A6, SELL, RPS27A, GPX1, LAMTOR1, CST3, RPS9, RPS8, SPTAN1, TYROBP, TPT1, DUSP1, SRGN, RPL23, RPL27, RPL24, RPL28, ARPC2, NFKBIA, ATP5PB,
SGK1, CD48, VIM, PTPRC, RPS18, RPS19, RPS14, RPS15, RPS16, HLA-DRA, RPL14, TRIR, FAU, A2M, TSPO, PLEKHA7, SAT1, RPL19, RPL11, RPL17, RPS11, LGALS3, S100A11, SNX32, COX6A1,
RPS29, RPS28, RPS21, RPS23, RPS25, RPS24, HCK, EEA1, OAZ1, RPL8, FTH1, RACK1, NOP53, KLF2, ITM2B, RPL5, RPL4, RPL6, RPL9, ANP32B, LTA4H, IFI30, RGS2, MNDA, ACTN1,
HLA-DMB, RPL18A, RPL17P9, BTG1, CALM2, YBX1, NCOA4, UBA52, EFHD2, FOS, RPL37A, DOCK2, PDAP1, RSF1, ITGB2, LYZ, CTSS, CFH, GRN, ANXA5, ANXA1, CHCHD2P9, EIF3F, EIF3E, EIF3A,
EIF3L, TOMM7, ATP6V0D1, PFN1, DDAH2, ZFP36, MYL6, GABARAP, COTL1, RPL37, C1orf35, RBFOX2, RHOA, CEBPD, EEF1B2, TKT, LONP1, H3-5, CLIC1, TXNIP, PSAP, B2M, CEBPB, CSTA, PLBD1,
S100A12, H3-3A, ATP5F1A, ATP5F1E, BRI3, ALDH2, UBC, UBB, DDX5, PRAM1, TMSB10, FCN1, CMTM6, S100A10
